# PSMD9

Organism: Homo sapiens
Source: miEAA, miRTarBase mature

microRNAs (21):
- hsa-miR-661
- hsa-miR-19b-3p
- hsa-miR-148a-3p
- hsa-miR-1262
- hsa-miR-6742-3p
- hsa-miR-4504
- hsa-miR-130b-3p
- hsa-miR-6720-5p
- hsa-let-7b-5p
- hsa-miR-21-5p
- hsa-miR-6736-5p
- hsa-miR-7703
- hsa-miR-766-3p
- hsa-miR-4793-3p
- hsa-miR-6512-3p
- hsa-miR-4701-3p
- hsa-miR-6776-5p
- hsa-miR-508-5p
- hsa-miR-6849-3p
- hsa-miR-186-5p
- hsa-miR-199a-5p
